Organism: Mus musculus
Source: miEAA, GO Annotations indirect mature

microRNAs (6):
mmu-miR-19b-3p, mmu-miR-27a-3p, mmu-miR-30e-5p, mmu-miR-340-5p, mmu-miR-682, mmu-miR-9-5p

microRNA set: vacuolar proton-transporting V-type ATPase complex (GO:0016471)
